Organism: Homo sapiens
Source: Harmonizome dataset HMDB Metabolites of Enzymes
Set type: metabolite
Association: protein-metabolite associations by manual literature curation
Measurement: association by literature curation

Genes (34):
APOA1, APOA4, APOA5, APOB, APOC3, APOE, CD36, CEL, CES1, CETP, CPT1A, CPT1B, CPT2, DGAT1, DGAT2, LIPA, LIPC, LIPE, LIPF, LIPG, LPL, MGLL, MOGAT1, MOGAT2, MOGAT3,
MTTP, P4HB, PLB1, PNLIP, PNLIPRP1, PNLIPRP2, PNPLA3, PNPLA4, SLC27A1

Gene list: TG(18:2(9Z,12Z)/20:3n6/18:2(9Z,12Z))
Link: http://www.hmdb.ca/metabolites/HMDB52666
